# KYO1 HAEMATOPOIETIC AND LYMPHOID TISSUE

Organism: Homo sapiens
Source: Enrichr library Cancer Cell Line Encyclopedia
Set type: genes highly expressed in a cancer cell line relative to other lines
Resource: https://portals.broadinstitute.org/ccle/home

Genes (368):
SPATA24, CHRNA4, POFUT2, HEMK1, ASIC4, ZNF784, PHF2P1, WDR4, HBD, LOC254312, SNHG20, GPI, FSTL5, H3C1, LOC282980, H4C1, MAGEA1, ZFP57, GFI1B, SAMSN1, POLR3D, LDB1, FLJ32154, FAAP100, LOC100652856,
HBB, NUDT16L2P, LOC100506374, UBXN10, PPDPFL, MAPRE3, STAT5A, LOC100507567, PTPRH, DEFB124, ATP4A, PBX2, LOC100507277, GBGT1, KEL, CCDC57, AKAP4, H2BC6, SEPTIN8, H2BC10, PEX16, OR51B5, AWAT1, RNF214, MCM3AP,
ZNF672, SPTBN4, LEPR, TMEM102, USP19, RASGEF1A, MT1G, H3C7, H2AC16, GMPR, H2BC9, C19orf44, CFAP161, ELK1, LOC645212, LETMD1, C2CD2L, APOL4, HTRA2, USP24, FDXR, CR1L, R3HDM4, GATA2, NANOS2,
PITX3, PKLR, BSDC1, ZSCAN12, TEX19, FPR3, ZDHHC15, PER1, LOC100130992, SLC25A21, COX15, PIH1D1, MAGEC2, LOC100507634, HEYL, RIPOR3, CLIC2, MATK, DDO, LOC201617, SFRP5, HEMGN, TADA3, BRAF, SF3B5,
VPS11, PDE6B, GFUS, RHAG, PPOX, LOC390940, PRICKLE3, ZNF473, LOC100009676, CISH, ZNF589, EXOC3L2, WT1-AS, TNS4, UBAC1, AARSD1, ALDOC, LOC100505828, AVL9, EDARADD, SLC19A1, PGPEP1, ALDH16A1, NATD1, H1-2,
HBG2, FER, RFX2, PLEKHA4, GABRQ, ICAM5, ANK1, EOLA2, NAA80, P2RX6, CBX5, ALDH1A2, RPUSD4, AMHR2, FRS3, KCNH2, ANKRD55, TSPAN32, RHCE, PTGDR2, LOC100129196, AKAP19, SLC27A5, PES1, SLC6A19,
PLA2G6, MIR99AHG, WDR27, ADAMTS14, CPOX, CD3D, SLX9, SORBS1, CCDC116, SLC30A8, LENG1, H3C2, NFATC1, RAB6B, RPP14, ZNF175, MEIOB, MGC12916, TMC6, TMPRSS15, FKBPL, ICAM4, LOC388588, LINC01547, TRMT2A,
LOC100506974, PNCK, INTS5, H2BC7, CSMD1, LOC100507425, RFESD, MGAT3, LOC339352, VPS33B, IL40, XK, LRRC56, NTRK1, H3C4, VWDE, MTMR8, LTBP4, PRF1, OR51B4, LELP1, LOC100505729, RBP5, LMNTD2, LOC100505727,
MRM1, STAR, C19orf81, OBSCN, LOC100507330, HBQ1, LOC284023, LOC100507419, LOC151174, ZNF526, SPTB, THPO, CRYBA4, HBE1, KLF1, ALAS2, H4C8, AQP10, LOC442028, LOC100505644, CPSF1, COL23A1, ZPR1, AACSP1, LOC100506802,
C11orf71, ASH2L, MAN2C1, LYL1, PTGER1, PHLDB3, TET3, CYB5R5, ATP1B2, KIF5A, TUBAL3, OR51I1, CTR9, LOC100652980, IL23R, CALN1, SNTG1, ERVFRD-1, ZSCAN22, MRNIP, CILP, BOLA3-DT, CA1, CIMAP1A, DDX41,
LOC100507025, BCL6B, NARF, SPN, H2BC3, SPRYD4, SLC8A3, GFOD1, DSCR8, EPB42, HBBP1, ZBTB3, IGFL2, RNF208, REEP6, MRAP2, RPA4, ENTREP3, TFR2, GCAT, CCSAP, NXF3, APEX2, OPLAH, ZNF747,
CCDC30, DNAH8, KLF16, PGBD2, ESR2, ELL, C11orf21, SNHG29, CPED1, TRIM61, FAM124B, TSSK6, KLK14, LINC01553, PTPRB, GGN, ZNF205-AS1, CCDC32, STARD8, ZNF692, PP12613, APLNR, IQUB, TRIM46, SLC11A1,
SAGE1, TMEM74B, SGCZ, ZNF584, H4C5, DSCR4, CECR2, GRAP2, SLC6A8, SPAG6, COXFA4L2, MYL4, KRT222, TPTE, PCNT, OR2B6, UTS2, GRID1, TTLL2, NCKIPSD, BTRC, GATA1, UROD, H2BC17, APOM,
TAL1, WT1, LOC100506025, LOC100506082, ACHE, ZNF524, CTC1, LOC100507547, RBPMS2, ZNF324B, CELA2B, BCKDHA, HMBS, PFKFB4, KDM8, ERMAP, CD33, FAM178B, DCAF4L2, SEMA7A, SLC25A37, ODAD1, TUT1, SYCP2L, SPAG4,
PDCL2, PDIA2, LOC643201, ZSWIM2, ZNF311, PIM1, ZNF581, LMBRD2, FES, LINC01023, MAGEA10, OSBP2, TCF15, CST13P, STAT5B, MPI, RILP, NFKBIL1
